Compound: RO0318352-000
Species: Homo sapiens
Database: Probes & Drugs

Targets (18):
- CLK1 (CDC like kinase 1): inhibitor; biochemical pActivity 5.99
- PRKCQ (protein kinase C theta): biochemical pActivity 7.72
- TBK1 (TANK binding kinase 1): biochemical pActivity 6.34
- GSK3B (glycogen synthase kinase 3 beta): inhibitor; biochemical pActivity 7.08
- PRKCH (protein kinase C eta): biochemical pActivity 7.72
- PRKCA (protein kinase C alpha): biochemical pActivity 7.72
- NQO2 (N-ribosyldihydronicotinamide:quinone dehydrogenase 2): inhibitor; biochemical pActivity 6.0
- DYRK1A (dual specificity tyrosine phosphorylation regulated kinase 1A): inhibitor; biochemical pActivity 5.82
- CAMK1G (calcium/calmodulin dependent protein kinase IG): inhibitor; biochemical pActivity 5.98
- RPS6KB1 (ribosomal protein S6 kinase B1): inhibitor; biochemical pActivity 5.78
- PRKCE (protein kinase C epsilon): biochemical pActivity 7.72
- GSK3A (glycogen synthase kinase 3 alpha): inhibitor; biochemical pActivity 6.9
- PRKCB (protein kinase C beta): biochemical pActivity 7.72
- PRKCZ (protein kinase C zeta): biochemical pActivity 7.72
- PRKCD (protein kinase C delta): inhibitor; biochemical pActivity 7.19
- ADK (adenosine kinase): inhibitor; biochemical pActivity 5.85
- PRKCG (protein kinase C gamma): biochemical pActivity 7.72
- RPS6KA6 (ribosomal protein S6 kinase A6): inhibitor; biochemical pActivity 7.28
